# pancreatic agenesis 2

Organism: Rattus norvegicus
Source: Alliance of Genome Resources disease annotations
Evidence codes: IEA electronic annotation

A pancreatic agenesis that has material basis in homozygous or compound heterozygous mutation in a distal enhancer of the PTF1A gene on chromosome 10p12.

Associated genes (1):
- Ptf1a (pancreas associated transcription factor 1a): implicated via orthology, IEA based on PTF1A (Hsa)

Identifier: DOID:0060988
Synonyms: PAGEN2; PANCREATIC HYPOPLASIA, CONGENITAL 2
Parent terms: is a autosomal recessive disease; is a pancreatic agenesis
